# Hermansky-Pudlak syndrome type 8 ORPHA:231537

Organism: Homo sapiens
Source: Enrichr library Orphanet Augmented 2021
Set type: genes associated with a disease
Resource: http://www.orphadata.org/

Genes (101):
- RASSF1 (Ras association domain family member 1)
- RGS19 (regulator of G protein signaling 19)
- ZNF581 (zinc finger protein 581)
- ALKBH4 (alkB homolog 4, lysine demethylase)
- PPP1R11 (protein phosphatase 1 regulatory inhibitor subunit 11)
- ZNF580 (zinc finger protein 580)
- IKBKG (inhibitor of nuclear factor kappa B kinase regulatory subunit gamma)
- MOB3A (MOB kinase activator 3A)
- C19orf25 (chromosome 19 open reading frame 25)
- PIGBOS1 (PIGB opposite strand 1)
- CCDC97 (coiled-coil domain containing 97)
- DEDD2 (death effector domain containing 2)
- ARPC1B (actin related protein 2/3 complex subunit 1B)
- SERTAD1 (SERTA domain containing 1)
- ARMC7 (armadillo repeat containing 7)
- RELA (RELA proto-oncogene, NF-kB subunit)
- ARPC4 (actin related protein 2/3 complex subunit 4)
- MON1B (MON1 vesicular trafficking associated B)
- SCAMP2 (secretory carrier membrane protein 2)
- PRR13 (proline rich 13)
- CYBC1 (cytochrome b-245 chaperone 1)
- CARD19 (caspase recruitment domain family member 19)
- NAIF1 (nuclear apoptosis inducing factor 1)
- RAB4B (RAB4B, member RAS oncogene family)
- DPM2 (dolichyl-phosphate mannosyltransferase subunit 2, regulatory)
- FLT3LG (fms related receptor tyrosine kinase 3 ligand)
- APBA3 (amyloid beta precursor protein binding family A member 3)
- DUSP28 (dual specificity phosphatase 28)
- R3HDM4 (R3H domain containing 4)
- CDK2AP2 (cyclin dependent kinase 2 associated protein 2)
- U2AF1L4 (U2 small nuclear RNA auxiliary factor 1 like 4)
- PSPN (persephin)
- WDR55 (WD repeat domain 55)
- CYB561D1 (cytochrome b561 family member D1)
- DAZAP2 (DAZ associated protein 2)
- LSM10 (LSM10, U7 small nuclear RNA associated)
- SWSAP1 (SWIM-type zinc finger 7 associated protein 1)
- SNX11 (sorting nexin 11)
- PRR14 (proline rich 14)
- KXD1 (KxDL motif containing 1)
- MED26 (mediator complex subunit 26)
- IGFLR1 (IGF like family receptor 1)
- SNRNP35 (small nuclear ribonucleoprotein U11/U12 subunit 35)
- MGAT1 (alpha-1,3-mannosyl-glycoprotein 2-beta-N-acetylglucosaminyltransferase)
- RABIF (RAB interacting factor)
- SP2 (Sp2 transcription factor)
- UBOX5 (U-box domain containing 5)
- CCND3 (cyclin D3)
- FBXL12 (F-box and leucine rich repeat protein 12)
- ZNF524 (zinc finger protein 524)
- ZNF341 (zinc finger protein 341)
- NFKBIB (NFKB inhibitor beta)
- CSK (C-terminal Src kinase)
- GEMIN7 (gem nuclear organelle associated protein 7)
- ASB6 (ankyrin repeat and SOCS box containing 6)
- ZNF296 (zinc finger protein 296)
- SH3BGRL3 (SH3 domain binding glutamate rich protein like 3)
- B9D2 (B9 domain containing 2)
- ORAI1 (ORAI calcium release-activated calcium modulator 1)
- CYB561A3 (cytochrome b561 family member A3)
- COMMD5 (COMM domain containing 5)
- OCEL1 (occludin/ELL domain containing 1)
- SLC25A35 (solute carrier family 25 member 35)
- CXorf38 (chromosome X open reading frame 38)
- TMUB2 (transmembrane and ubiquitin like domain containing 2)
- SCNM1 (sodium channel modifier 1)
- BORCS6 (BLOC-1 related complex subunit 6)
- SNX15 (sorting nexin 15)
- TRIM11 (tripartite motif containing 11)
- SIRT7 (sirtuin 7)
- ZNF707 (zinc finger protein 707)
- CYB561D2 (cytochrome b561 family member D2)
- ZDHHC12 (zDHHC palmitoyltransferase 12)
- ZNF213 (zinc finger protein 213)
- SLC25A44 (solute carrier family 25 member 44)
- BLOC1S3 (biogenesis of lysosomal organelles complex 1 subunit 3)
- GRB2 (growth factor receptor bound protein 2)
- NFKBID (NFKB inhibitor delta)
- RHOG (ras homolog family member G)
- RAB8A (RAB8A, member RAS oncogene family)
- ZNF414 (zinc finger protein 414)
- ZDHHC24 (zDHHC palmitoyltransferase 24)
- SMIM29 (small integral membrane protein 29)
- FAM110A (family with sequence similarity 110 member A)
- FRMD8 (FERM domain containing 8)
- NINJ1 (ninjurin 1)
- RAD9A (RAD9 checkpoint clamp component A)
- ELL (elongation factor for RNA polymerase II)
- TOR2A (torsin family 2 member A)
- TBC1D25 (TBC1 domain family member 25)
- GMIP (GEM interacting protein)
- CIDECP1 (CIDEC pseudogene 1)
- TRADD (TNFRSF1A associated via death domain)
- SHKBP1 (SH3KBP1 binding protein 1)
- PRMT2IP (PRMT2 interacting protein)
- BLOC1S4 (biogenesis of lysosomal organelles complex 1 subunit 4)
- MED11 (mediator complex subunit 11)
- WDR83 (WD repeat domain 83)
- CHCHD5 (coiled-coil-helix-coiled-coil-helix domain containing 5)
- BET1L (Bet1 golgi vesicular membrane trafficking protein like)
- RNASEK (ribonuclease K)
